Organism: Homo sapiens
Source: CellMarker 2.0
Tissue: Lymphoid tissue
Condition: normal

Marker genes (2):
- CD27 (CD27 molecule): experiment (PMID 32668225)
- RB1 (RB transcriptional corepressor 1): reported as RB; experiment (PMID 32668225)

Cell type: Memory B cell, Lymphoid tissue
Cell Ontology: CL:0000787
Papers: An Integrated Multi-omic Single-Cell Atlas of Human B Cell Identity. Immunity 2020 (PMID 32668225)
